Disease: immunodeficiency 23
Species: Homo sapiens
Database: Alliance of Genome Resources disease annotations
Description: A combined T cell and B cells immunodeficiency characterized by marked atopy and autoimmunity caused by increased T(H)2 and T(H)17 cytokine production by CD4(+) T cells, T-cell lymphopenia, reduced memory B-cell numbers, recurrent respiratory and skin infections beginning in early childhood, increased serum IgE, and variable developmental delay or intellectual impairment that has material basis in homozygous or compound heterozygous mutation in the PGM3 gene on chromosome 6q14.1.
Identifier: DOID:0111953
Synonyms: CID due to PGM3 deficiency; combined immunodeficiency due to PGM3 deficiency; IMD23; Immunodeficiency-Vasculitis-Myoclonus Syndrome; immunodeficiency with hyper IgE and cognitive impairment; IVMS
Parent terms: is a autosomal recessive disease; is a combined T cell and B cell immunodeficiency
Evidence codes: IAGP association of genotype and phenotype

Associated genes (1):
- PGM3 (phosphoglucomutase 3): implicated, IAGP
